Gene set: PRKACA
Species: Homo sapiens
Database: Harmonizome dataset KEA Substrates of Kinases
Description: protein kinase, cAMP-dependent, catalytic, alpha. This gene encodes one of the catalytic subunits of protein kinase A, which exists as a tetrameric holoenzyme with two regulatory subunits and two catalytic subunits, in its inactive form. cAMP causes the dissociation of the inactive holoenzyme into a dimer of regulatory subunits bound to four cAMP and two free monomeric catalytic subunits. Four different regulatory subunits and three catalytic subunits have been identified in humans. cAMP-dependent phosphorylation of proteins by protein kinase A is important to many cellular processes, including differentiation, proliferation, and apoptosis. Constitutive activation of this gene caused either by somatic mutations, or genomic duplications of regions that include this gene, have been associated with hyperplasias and adenomas of the adrenal cortex and are linked to corticotropin-independent Cushing's syndrome. Alternative splicing results in multiple transcript variants encoding different isoforms. Tissue-specific isoforms that differ at the N-terminus have been described, and these isoforms may differ in the post-translational modifications that occur at the N-terminus of some isoforms. [provided by RefSeq, Jan 2015] (NCBI Entrez Gene Database, 5566)
Link: http://www.ncbi.nlm.nih.gov/gene/5566
Set type: kinase
Association: substrate-kinase associations from low-throughput or high-throughput phosphoproteomics data
Measurement: association by data aggregation

Genes (421):
KCNJ3, NDUFS4, GNA13, LCK, POU3F2, PDE4A, NFATC4, FRAT1, PPP1R1A, NEFL, PLCB1, CAPN2, GRIN2A, PHKA1, HNRNPD, KLF1, GRK7, PDE5A, KCNJ5, HDAC5, EIF2S2, DACT1, PDLIM4, CYTH4, ARHGDIA,
GSTA4, PAK4, TTN, TBXA2R, MC4R, ERBB2, VDR, RIMS1, NCOA3, RRAD, NOS1, CREB1, NFKB1, PPP1R14A, MIP, ITPKA, HUWE1, SMTNL1, SLC4A4, GAD1, GRK2, GABRA1, DSP, KCND2, PHKG1,
PPP1R9B, HSPB8, GJB1, SNAP25, THOP1, SRC, AKAP13, HTT, WT1, ADD2, GSK3B, OPN4, FXYD1, MYBPC3, CDC25B, MAP3K3, ABCA1, RPS19, HRH1, PPARGC1A, EGFR, SRF, RGS10, PKD1, CUL5,
PDE11A, FOS, SEC14L2, CTNNB1, KCNJ2, PPP1R12A, CCND1, CSK, CRHR1, GATA3, SAT1, MARCKS, LRP6, MOS, STK24, TP53BP1, GABRB1, CIITA, ARHGEF6, CACNB2, KIF23, PAH, DES, STRN4, MAP2,
RARA, EVL, POU5F1, GSK3A, RAF1, CACNA1H, NOXA1, TPPP, DNAJC5, RAP1A, SORBS1, ESR1, IRS1, RXRA, MYLK, ITCH, RASSF1, PDE3B, ARFGEF1, MBP, CACNA1S, RET, HCN4, EIF5B, DMTN,
HEATR1, PPP1R9A, NDRG1, CUX1, H1-1, PLA2G1B, PFKFB2, ATP6V1A, SI, ALOX5, ABCC9, EEF2K, RYR1, PHOX2A, MAP1B, GJD2, CCR5, LRRK2, NPR1, BAD, APOBEC3G, TEAD1, PTPN7, PSEN1, PRKCQ,
CD74, H3-3A, KCNJ4, DUOX1, MSN, NCOR1, DCX, MARK3, H1-4, PDE4B, CLDN3, RASGRP2, TGM2, PTPN5, STK3, EZR, AHNAK, UBXN7, ATP2B1, PLIN1, KCNN4, NDE1, CSNK1A1, DNM1L, MTOR,
PPP1R17, KCNJ1, PAK6, KCNA4, MLXIPL, CEBPB, AICDA, LCP1, ACLY, SGK1, PTPN12, GYS1, PJA2, SRI, RHOA, POLD3, RYR2, CACNA1A, VIM, KCNQ1, AVPR2, GLI1, PLN, MCOLN1, ADD3,
LUZP1, DBN1, VTN, MAPT, CAD, GABRR1, VASP, FAS, TNNI3, ADRB1, ANK2, HMGN1, APC, PTPRR, PDE10A, KCNK3, IRS2, AKAP12, CBX3, GLRA1, GRM7, BRAF, PIP5K1B, SOX9, PPP1R8,
NF2, PRKACA, CETN1, GFAP, DRD1, ANXA1, GNMT, CREBBP, MAP1LC3A, GP1BB, FYN, TFAM, NACA, ATF1, ADD1, SRRM2, AKAP5, TFAP2A, NOLC1, NOS3, RGS14, TP53, PPP1R1B, PIN1, GRIA4,
AQP2, PLCB3, ETV5, RAP1GAP, CHCHD3, TRPV5, CA9, CAMP, ARPP21, FLNA, AURKA, VAX2, SUFU, DLX3, ATXN1, KCNN2, TH, ADRB2, PPP1R3A, ESPL1, BCLAF1, PLCG1, SRY, EMD, KCNK18,
NR5A2, HSF1, LRP1, HDAC8, PRKAA1, PDE3A, YAP1, MAPKAPK5, EN2, STK11, NEFM, DYNLRB1, PDE4D, HSPB1, MEF2D, CACNG2, KCNJ12, GRK1, TPH2, SNAPIN, GNAZ, CNP, ITGA4, ASIC1, HSPB6,
CACNA1B, KDELR1, BIRC5, WEE2, BCAM, ACACA, SLC2A2, GDNF, UHRF1, PRKD1, AQP5, DTNB, FPR2, ABCC8, CYP17A1, PSMC5, NHERF1, DAP3, TRPM8, HMGN2, SSB, TPR, TPH1, KSR1, RACGAP1,
CASP9, ITPR1, PPP1R14C, SYN1, TRPV1, KCNJ13, GRIK1, ATF2, CREM, NEDD4L, MEF2C, RB1, RAP1B, GMFB, AKAP9, CAVIN1, CDKN2D, NFATC1, SUN2, RPH3A, PDC, CFTR, CAMKK2, GATA4, YWHAZ,
NCF1, SLC23A2, PFKFB3, SYNE1, KCNJ11, GJA5, PPP1R1C, SNAI1, STMN1, PPP2R5D, TRPV4, HMGCR, SREBF1, SDC1, EP300, SPTBN1, KCNK9, ATP1A1, PRKAR2B, NUFIP2, TAL1, RELA, H3C2, CRK, CRYAB,
AURKC, LASP1, NFE2, ITPR2, CACNA1C, DMWD, GFPT1, SRSF1, ABCB1, PTBP1, GFPT2, PIK3R1, CAMKK1, ARHGEF2, APPL1, RAB5B, RASGRF1, CYP3A4, ETV1, STMN2, SERPINF1, BRSK2, KCNH2, HAND1, CTPS1,
NAXE, YWHAH, ITGB4, INPP5D, GRIA1, DPYSL2, HSP90AA1, RGS13, PDE4C, CSF2RB, LIPE, MAP4K1, AANAT, CDK16, HLA-A, MYOM2, PLCL1, KCNMA1, SYN2, CD44, GLI3
